Burkholderia mallei NCTC 10229: curated Gene Ontology annotations
Source: UniProt-GOA
Evidence codes: ISS sequence or structural similarity

L-tryptophan catabolic process (biological process, GO:0006569)
- kynB (Kynurenine formamidase): involved in, ISS
- kynA (Tryptophan 2,3-dioxygenase): involved in, ISS

L-tryptophan 2,3-dioxygenase activity (molecular function, GO:0004833)
- kynA: enables, ISS

arylformamidase activity (molecular function, GO:0004061)
- kynB: enables, ISS

heme binding (molecular function, GO:0020037)
- kynA: enables, ISS

protein homodimerization activity (molecular function, GO:0042803)
- hemF (Oxygen-dependent coproporphyrinogen-III oxidase): enables, ISS
